# abdominal 4 ventral multidendritic neuron v'td1

Organism: Drosophila melanogaster
Source: Alliance of Genome Resources curated wild-type expression

Any larval abdominal ventral multidendritic neuron v'td1 (FBbt:00002573) that has its soma located in some larval abdominal segment 4 (FBbt:00001751).

Genes expressed here (2):
- Ir76b (Ionotropic receptor 76b): (third instar larval stage, in situ reporter) PMID:29367405
- pdm3 (pou domain motif 3): (third instar larval stage, in situ reporter) PMID:29367405; (third instar larval stage, immunohistochemistry) PMID:29367405

Identifier: FBbt:00002577
Parent terms: is a larval abdominal 4 neuron; is a larval abdominal ventral multidendritic neuron v'td1
